Organism: Drosophila melanogaster
Source: Alliance of Genome Resources disease annotations
Evidence codes: IEA electronic annotation

Associated genes (1):
- AIMP2 (aaRS-interacting multifunctional protein 2): implicated via orthology, IEA based on AIMP2 (Hsa)

Disease: hypomyelinating leukodystrophy 17
A hypomyelinating leukodystrophy characterized by onset in early infancy of microcephaly and lack of overall development that has material basis in homozygous mutation in the AIMP2 gene on chromosome 7p22.
Identifier: DOID:0070404
Synonyms: HLD17
Parent terms: is a autosomal recessive disease; is a hypomyelinating leukodystrophy
